Factor: ZNF37A (zinc finger protein 37A)
Species: Homo sapiens
Database: ChIP-Atlas target genes
Method: ChIP-seq peaks within 1 kb of the transcription start site, averaged over public experiments; at most 1,000 genes are listed

Genes ranked by mean peak score (96):
- C1orf159 (chromosome 1 open reading frame 159)
- NEK7 (NIMA related kinase 7)
- PGK1 (phosphoglycerate kinase 1)
- ZNF620 (zinc finger protein 620)
- KANK1 (KN motif and ankyrin repeat domains 1)
- TP53I11 (tumor protein p53 inducible protein 11)
- ACVR1C (activin A receptor type 1C)
- ZNF219 (zinc finger protein 219)
- FADS2 (fatty acid desaturase 2)
- BNIP3L (BCL2 interacting protein 3 like)
- ST8SIA4 (ST8 alpha-N-acetyl-neuraminide alpha-2,8-sialyltransferase 4)
- PRICKLE2 (prickle planar cell polarity protein 2)
- KANSL3 (KAT8 regulatory NSL complex subunit 3)
- ANKRD10 (ankyrin repeat domain 10)
- VWA7 (von Willebrand factor A domain containing 7)
- HERPUD1 (homocysteine inducible ER protein with ubiquitin like domain 1)
- CACNB2 (calcium voltage-gated channel auxiliary subunit beta 2)
- IFI44L (interferon induced protein 44 like)
- SAMD4A (sterile alpha motif domain containing 4A)
- SIGMAR1 (sigma receptor chaperone 1)
- SGSM1 (small G protein signaling modulator 1)
- VPS26A (VPS26 retromer complex component A)
- GDPD5 (glycerophosphodiester phosphodiesterase domain containing 5)
- ZNF143 (zinc finger protein 143)
- MTFR1L (mitochondrial fission regulator 1 like)
- TEX19 (testis expressed 19)
- CAMKK2 (calcium/calmodulin dependent protein kinase kinase 2)
- SNX17 (sorting nexin 17)
- EIF2B4 (eukaryotic translation initiation factor 2B subunit delta)
- EDARADD (EDAR associated via death domain)
- PTPN21 (protein tyrosine phosphatase non-receptor type 21)
- SHBG (sex hormone binding globulin)
- SAT2 (spermidine/spermine N1-acetyltransferase family member 2)
- SLC35E2B (solute carrier family 35 member E2B)
- POLR2J3 (RNA polymerase II subunit J3)
- BTBD3 (BTB domain containing 3)
- SMARCD2 (SWI/SNF related BAF chromatin remodeling complex subunit D2)
- GPR137 (G protein-coupled receptor 137)
- BAD (BCL2 associated agonist of cell death)
- HINT1 (histidine triad nucleotide binding protein 1)
- DRAP1 (DR1 associated protein 1)
- C11orf68 (chromosome 11 open reading frame 68)
- MTRNR2L2 (MT-RNR2 like 2 (pseudogene))
- ADGRE1 (adhesion G protein-coupled receptor E1)
- HNRNPH1 (heterogeneous nuclear ribonucleoprotein H1)
- ELOVL5 (ELOVL fatty acid elongase 5)
- SLC7A2 (solute carrier family 7 member 2)
- TMBIM4 (transmembrane BAX inhibitor motif containing 4)
- LRRC8D (leucine rich repeat containing 8 VRAC subunit D)
- NMI (N-myc and STAT interactor)
- SMDT1 (single-pass membrane protein with aspartate rich tail 1)
- PLEKHG2 (pleckstrin homology and RhoGEF domain containing G2)
- ZFP64 (ZFP64 zinc finger protein)
- FGFR3 (fibroblast growth factor receptor 3)
- ATP2B4 (ATPase plasma membrane Ca2+ transporting 4)
- KANSL2 (KAT8 regulatory NSL complex subunit 2)
- MRPL41 (mitochondrial ribosomal protein L41)
- NKX3-1 (NK3 homeobox 1)
- GCHFR (GTP cyclohydrolase I feedback regulator)
- RIC8B (RIC8 guanine nucleotide exchange factor B)
- ADCY6 (adenylate cyclase 6)
- GGPS1 (geranylgeranyl diphosphate synthase 1)
- ARID4B (AT-rich interaction domain 4B)
- MTRNR2L8 (MT-RNR2 like 8 (pseudogene))
- RABGAP1L (RAB GTPase activating protein 1 like)
- HECTD1 (HECT domain E3 ubiquitin protein ligase 1)
- PDE11A (phosphodiesterase 11A)
- OSBPL7 (oxysterol binding protein like 7)
- PHF20 (PHD finger protein 20)
- LAMP1 (lysosome associated membrane protein 1)
- YBX3 (Y-box binding protein 3)
- PIPOX (pipecolic acid and sarcosine oxidase)
- HIGD1A (HIG1 hypoxia inducible domain family member 1A)
- HERC5 (HECT and RLD domain containing E3 ubiquitin protein ligase 5)
- CRYBG1 (crystallin beta-gamma domain containing 1)
- SOAT1 (sterol O-acyltransferase 1)
- CCDC107 (coiled-coil domain containing 107)
- PAXBP1 (PAX3 and PAX7 binding protein 1)
- ABI1 (abl interactor 1)
- BAZ2A (bromodomain adjacent to zinc finger domain 2A)
- NDUFS7 (NADH:ubiquinone oxidoreductase core subunit S7)
- CCAR2 (cell cycle and apoptosis regulator 2)
- CLEC2L (C-type lectin domain family 2 member L)
- TNKS2 (tankyrase 2)
- MBNL3 (muscleblind like splicing regulator 3)
- KRR1 (KRR1 small subunit processome component)
- SF3A3 (splicing factor 3a subunit 3)
- ZNF354A (zinc finger protein 354A)
- DHRS13 (dehydrogenase/reductase 13)
- PAX2 (paired box 2)
- ZNF140 (zinc finger protein 140)
- CAPNS1 (calpain small subunit 1)
- ZFP30 (ZFP30 zinc finger protein)
- CCNC (cyclin C)
- TMEM63A (transmembrane protein 63A)
- ZNF34 (zinc finger protein 34)
